Transcription factor: ZNF544 (zinc finger protein 544)
Species: Homo sapiens
Database: ChEA3 tissue library, muscle
Content: genes co-expressed with the factor in samples of this tissue

Co-expressed genes (300):
ZNF329, ZNF766, DNAL1, ZNF8, RP11-705C15.2, USP3, GDAP2, TOR1AIP2, ZNF69, TMEM67, ZFP82, ZNF141, ZNF426, ZFP30, ZNF81, ZNF850, ZNF226, ZNF525, KDM4C, FER, ULK4, ZNF121, SCLT1, CEP295, ANKRD36B,
MGA, ZNF567, ZNF701, ZNF320, ZNF765, PRELID2, FBXL2, ATAD2B, ZNF813, AFG2A, ZNF417, ZNF611, TRNT1, ERCC6L2, TRPM7, ANKRD36, FRG1HP, ZNF28, ZNF669, ZC3H14, ZNF557, ZNF382, METTL6, RANBP17, TAOK1,
SENP5, ZNF439, CEP57L1, ZNF254, ZNF626, EFCAB13, TBCK, ZBTB37, ZNF814, PIK3C3, CNOT2, CEP192, CYP20A1, VIRMA, KRABD5, ATM, ALMS1, GAN, PTPN2, THADA, POFUT3, PLEKHA3, ATP6V0A2, ANKRD36C, SLC38A6,
ZNF559, ZNF283, POMK, ZNF660, CTD-2026D20.3, WRN, IFT81, AVL9, CENPC, ZNF529, ZNF587, CEP97, CPLANE1, ZNF268, ATR, HMBOX1, NPHP3, SUZ12P1, NPAT, ALG14, FBXL13, SPICE1, RSPH3, BDP1, DRC9,
EVI5, PHLPP2, KDM5A, MAP3K13, ZNF431, MAGI3, FBXO22, CH17-472G23.2, NSUN6, INTS6, DISC1, ZNF292, ZNF451, CEP152, LASP1NB, SLC60A2, EFCAB11, USP8, AQR, ZNF221, HEATR5B, PCNX4, BIRC6, MRPL42, ZFP14,
RRP8, ZNF430, KATNBL1, ZBTB35, ADAT1, NF1, ZNF234, ARID4B, ZNF154, ZNF606, RAPGEF6, AGO3, DMXL1, TYW5, CRLF3, ZNF264, SBF2, CLHC1, RRN3P1, BAZ2B, GAPVD1, ZNF528, USP6NL, ERCC4, ZNF605,
ZNF277, VPS13B, SETX, TMEM161B, SMAD2, LCORL, PHF20L1, IFT88, KIN, ORAI2, CHD6, MPHOSPH9, SETDB2, LRIG2, HAUS2, SDCCAG8, ALG9, RBM12B, SUGT1, ZNF44, RP3-449O17.1, WDR73, ZNF43, PHIP, SCAF11,
RPGRIP1L, NOTCH2NLA, DDX52, ZNF583, STXBP4, LLPH, ZSCAN12, WDFY3, CEP76, ZFYVE16, ZNF101, ZNF490, RP11-449H3.3, CREB1, CC2D2A, MCM9, ZNF714, SYDE2, ZNF805, USP34, ARHGAP5, ZNF675, TVP23C, LRBA, ZNF470,
ZNF891, KIF27, SRBD1, PLEKHA5, OTULIN, MPLKIP, ZNF85, S100PBP, ZNF791, ZNF649, FAM151B, ZNF483, IFT38, ZNF347, BMPR1A, DLEU1, GPATCH2, CCL28, BBIP1, PPIP5K2, AACS, ZNF674, INIP, MED17, TRAPPC2,
LONP2, MITD1, ZNF124, RP11-33B1.1, DCLRE1C, PEX26, RNFT2, TMEM33, ZNF549, ZNF559-ZNF177, ZNF880, NEK1, CHFR, ZNF773, SSBP2, CCDC90B, PPHLN1, ZNF562, DUSP18, GNB5, SHPRH, STK4, ANKRD17, SLC35D4, CCDC40,
AAK1, ZNF225, ZNF570, ZNF644, FAM227A, ZNF432, RC3H2, TCTN2, SANBR, RAD51B, RP11-176H8.1, FAAP24, RP11-849H4.2, ZRANB3, PRR14L, SUDS3, ZNF486, ZNF484, RO60, ZNF616, AC156455.2, ZNG1A, CHD9, LRRC57, ZNF829,
RP11-454F8.2, ECD, RLIM, FOCAD, RASAL2, RSF1, ZNF761, TMEM116, RABGAP1L, RP11-382A20.3, DDX10, KIDINS220, RPL23AP82, BRWD1, KIAA0825, NOL9, GUSBP2, CTDSPL2, ZNF460, GTF2H2, ZMYM6, MTAP, EIF4E, ZNF200, DGKH
